Biogenic Amine Synthesis(Homo sapiens)
Homo sapiens, Harmonizome dataset WikiPathways Pathways 2014

Link: http://www.wikipathways.org/instance/WP550_r81207
Set type: pathway

Genes (15):
MAOA, DBH, PNMT, AANAT, ASMT, TPH1, PAH, TH, GAD1, GAD2, COMT, DDC, CHAT, HDC, ACHE
